GO term: alveolar primary septum development
Species: Homo sapiens
Database: Gene Ontology annotations
Description: The progression of a primary alveolar septum over time, from its formation to the mature structure. A primary alveolar septum is a specialized epithelium that surrounds the saccule as it forms.
Identifier: GO:0061143
Parent terms: is a lung epithelium development; part of lung saccule development
Aspect: biological process
Evidence codes: IMP mutant phenotype

Genes annotated directly (1):
- STRA6 (signaling receptor and transporter of retinol STRA6): involved in, IMP PMID:17273977
